Transcription factor: TFAP2B (transcription factor AP-2 beta)
Species: Homo sapiens
Database: ChEA3, GTEx co-expression library
Content: the 300 genes whose expression follows the factor's most closely across GTEx samples

Co-expressed genes (300):
ARHGAP40, IRX5, TRPS1, TFAP2A, TFAP2C, ALDH3B2, CDC42BPG, VAV3, IRX3, CARD14, PROM2, IRX2, NECTIN4, BNIPL, CCDC120, GRHL1, CELSR1, IRF6, GRB7, MAP3K1, LMX1B, JUP, TACSTD2, PKP3, GRHL2,
VANGL2, DEGS2, EXPH5, TRIM29, RASSF10, IL20RA, CAPNS2, LINC00504, EPHB3, RARG, KRT15, CYP4Z2P, EVPL, MIR205HG, PLEKHN1, MUCL1, PPP1R13L, NECTIN1, HR, VTCN1, GPR87, TOP6BL, ZNF750, DSC3, TP63,
SACK1C, PKP1, JMJD7, SERPINB5, TP53AIP1, GATA3, IGSF3, PERP, RHOV, SPINT1, LAD1, IRX1, TMEM79, GABRP, SDC1, IQANK1, LYPD3, GJB5, PLCH2, PARD6G, MREG, DAPL1, RAPGEFL1, DLK2, SACK1H,
SLC28A3, TUFT1, IL20RB, RAB25, FOXN1, IRX4, C6orf132, TMPRSS13, ANKRD30A, COL17A1, SLC39A6, SACK1B, EFNA4, ADGRF4, RCC2, SPPL3, NIPAL1, RDH13, GJB3, EPHX3, RELCH, CTNNBIP1, PGLYRP3, CERS3, TNK1,
CWH43, COL7A1, KLK11, PLD2, TMEM254, NCCRP1, KLF5, KRT5, SCEL, ARHGEF19, KDF1, CAMSAP3, TINCR, SCGB1D2, RAB38, ARHGEF5, N4BP3, EDDM13, SACK1G, ESRP1, RNF39, GLTP, HES2, KLF8, KLK7,
DSP, LINC00640, TET3, IFFO2, KRT80, VPS36, ANKRD35, GATA3-AS1, KLC3, BICD2, SDR42E1, SLURP1, PTK6, LINC00993, SACK1F, SOX15, LY6D, ZNF273, TECR, TP73, IPPK, SULT2B1, SLC39A2, RNF43, IL36R,
C15orf62, ATP6V1C2, RTL10, EPS8L1, SEMA3F, SYT8, HNRNPA1P33, BARX2, GSDMC, MINK1, LINC00885, ZBTB7C, CD164L2, ERBB2, CLCA2, RAB11A, CBLC, LINC02560, ACVR2A, GRHL3, KLK5, CHMP4C, CRYBG1, WNT7B, KLK8,
GGT6, EFNA3, LGALS7, NIPAL2, SGPL1, PHLDB3, EPHA1, ATP13A5, CPA4, OVOL2, STK24, ALX4, CALML3, MAL2, SFN, FBXO27, SPINT1-AS1, PLA2G4B, GAN, SBSN, CA12, RDH12, CYP4F22, ADAM15, NMU,
NLRP13, C19orf33, CDS1, SH3GL1, PGLYRP4, SH2D3A, SP6, PTPRF, ROCR, POF1B, TGM5, KCNK7, REEP4, RAB14, EDAR, ADGRF2P, PPL, ELOVL4, STAC2, CASZ1, DSG1, SFRP1, KRT17, FAM110A, HS3ST6,
SPTSSB, TCHP, POU2F3, ACER1, MLIP-IT1, EFNA5, MARK2, TRPV4, IL18, TNS4, DMKN, SCRIB, TPRG1, TLCD3A, CENPP, AZGP1, AHNAK2, BAIAP2, CRYBG2, SDR9C7, NKPD1, ARHGEF35, RAB27B, NIPAL4, PLA2G4F,
PLEKHG5, LINC00958, RNF227, STAP2, CAPN1, SLC12A9-AS1, CLDN8, TMEM184A, ABCA12, ETV3, C2CD4D, KRT14, RPS6KB2, TMEM40, BPIFC, KRT23, MAPK13, CDCP1, OTOP1, ALS2CL, IL36RN, AACS, EGFR, CLTB, CHD8,
TMEM154, RNF225, ARHGAP32, HOPX, LTB4R2, NTF4, LY6G6C, HOXC13-AS, ACVR1B, SSH3, LTB4R, ZNF440, OVCH2, AQP3, DLX3, SDR16C5, USH1G, LIPM, ULK3, LINC01152, ESRP2, DSC1, MPZL3, NXPH4, MAML3
